Organism: Aspergillus nidulans FGSC A4
Source: Gene Ontology annotations
Aspect: molecular function
Evidence codes: IEA electronic annotation

Genes annotated directly (1):
- ANIA_08417 (uncharacterized protein): enables, IEA

Further genes annotated to more specific terms (2):
- ANIA_02525 (threo-3-hydroxy-L-aspartate ammonia-lyase SRY1)
- ANIA_10110 (aspartate/glutamate racemase family protein)

GO term: racemase and epimerase activity, acting on amino acids and derivatives
Catalysis of a reaction that alters the configuration of one or more chiral centers in an amino acid.
Identifier: GO:0016855
Parent terms: is a racemase and epimerase activity
Child terms with annotated genes: amino-acid racemase activity (3)
